store-operated calcium channel activity
Xenopus laevis, Gene Ontology annotations

A ligand-gated ion channel activity which transports calcium in response to emptying of intracellular calcium stores.

Identifier: GO:0015279
Parent terms: is a calcium channel activity
Aspect: molecular function
Evidence codes: ISS sequence or structural similarity

Genes annotated directly (1):
- orai1.S (ORAI calcium release-activated calcium modulator 1 S homeolog): enables, ISS
